FRMD3 (Homo sapiens): relations recorded in MSigDB transcription factor motif sets

FRMD3 has its expression controlled by IL10; MAZ; MYC; TFCP2; TGIF1.